AGO2 (argonaute RISC catalytic component 2)
Homo sapiens, TransmiR v3, literature

Activated microRNAs (8):
- hsa-let-7b: PMID 19064005
- hsa-let-7g: PMID 19064005
- hsa-let-7f: PMID 19064005
- hsa-let-7e: PMID 19064005
- hsa-let-7d: PMID 19064005
- hsa-let-7a: PMID 19064005
- hsa-let-7c: PMID 19064005
- hsa-let-7i: PMID 19064005

Repressed microRNAs (1):
- hsa-mir-155: PMID 24263100

Regulated microRNAs, direction not stated (3):
- hsa-mir-142: PMID 22849433
- hsa-mir-150: PMID 22849433
- hsa-mir-451: PMID 22849433
